SFXN4 (Homo sapiens): relations recorded in MSigDB transcription factor motif sets

SFXN4 has its expression controlled by CEBPB; FOXO4.